Organism: Danio rerio
Source: Alliance of Genome Resources disease annotations
Evidence codes: IEA electronic annotation

Associated genes (10):
- fscn1b (fascin actin-bundling protein 1b): marker via orthology, IEA based on FSCN1 (Hsa)
- tymp (thymidine phosphorylase): marker via orthology, IEA based on TYMP (Hsa)
- muc5d (mucin 5d): marker via orthology, IEA based on MUC5AC (Hsa)
- fscn1a (fascin actin-bundling protein 1a): marker via orthology, IEA based on FSCN1 (Hsa)
- mslnb (mesothelin b): marker via orthology, IEA based on MSLN (Hsa)
- mslna (mesothelin a): marker via orthology, IEA based on MSLN (Hsa)
- apobb.1 (apolipoprotein Bb, tandem duplicate 1): marker via orthology, IEA based on APOB (Hsa)
- apobb.2 (apolipoprotein Bb, tandem duplicate 2): marker via orthology, IEA based on APOB (Hsa)
- mtap (methylthioadenosine phosphorylase): marker via orthology, IEA based on MTAP (Hsa)
- apoba (apolipoprotein Ba): marker via orthology, IEA based on APOB (Hsa)

Disease: common bile duct neoplasm
Tumor or cancer of the COMMON BILE DUCT including the AMPULLA OF VATER and the SPHINCTER OF ODDI.
Identifier: DOID:4608
Synonyms: common bile duct neoplasms; neoplasm of common bile duct
Parent terms: is a biliary tract benign neoplasm; is a common bile duct disease; is a Bile Duct Neoplasms
